Organism: Homo sapiens
Source: Harmonizome dataset GO Biological Process Annotations 2015
Set type: biological process

Genes (14):
ACOT8, ACSF3, GOT1, GOT2, GLUD2, ASPA, GAD2, ACOT4, GLUL, ALDH1L2, ALDH1L1, GAD1, GLUD1, QPRT

Gene list: dicarboxylic acid catabolic process
The chemical reactions and pathways resulting in the breakdown of dicarboxylic acids, any organic acid containing two carboxyl (-COOH) groups. (Gene Ontology, GO_0043649)
Link: http://amigo.geneontology.org/amigo/term/GO:0043649
